# PRPF38A

Organism: Homo sapiens
Source: miEAA, NPInter mature

microRNAs (31):
- hsa-miR-103a-2-5p
- hsa-miR-1179
- hsa-miR-1207-3p
- hsa-miR-1226-3p
- hsa-miR-1243
- hsa-miR-1323
- hsa-miR-139-3p
- hsa-miR-150-3p
- hsa-miR-205-3p
- hsa-miR-27a-3p
- hsa-miR-27b-3p
- hsa-miR-298
- hsa-miR-3065-3p
- hsa-miR-3161
- hsa-miR-370-3p
- hsa-miR-378a-3p
- hsa-miR-378c
- hsa-miR-422a
- hsa-miR-4259
- hsa-miR-4290
- hsa-miR-488-3p
- hsa-miR-492
- hsa-miR-512-3p
- hsa-miR-539-5p
- hsa-miR-548a-3p
- hsa-miR-548e-3p
- hsa-miR-548f-3p
- hsa-miR-548o-3p
- hsa-miR-548x-3p
- hsa-miR-634
- hsa-miR-770-5p
